CARS1-AS1 (Homo sapiens): relations recorded in curated interaction databases

CARS1-AS1 interacts with TRIM25 (BioGRID) [PMID 29117863].